SLC25A25 (Homo sapiens): relations recorded in curated interaction databases

SLC25A25 interacts with AIFM1 (IntAct/BioGRID) [PMID 29568061, 34079125]; APBB1 (IntAct) [PMID 24284412]; APLNR (BioGRID) [PMID 33961781]; APOO (BioGRID) [PMID 32877691]; AQP3 (BioGRID) [PMID 33961781]; BSG (BioGRID) [PMID 33961781]; CD79B (IntAct/BioGRID) [PMID 28514442, 33961781]; CD80 (BioGRID) [PMID 33961781]; CLEC16A (BioGRID) [PMID 36538041]; COX4I1 (BioGRID) [PMID 34079125]; CRYAA (BioGRID) [PMID 24453475]; FCN3 (BioGRID) [PMID 33961781]; GPR182 (BioGRID) [PMID 33961781]; GPR55 (BioGRID) [PMID 33961781]; IL13RA2 (IntAct/BioGRID) [PMID 28514442, 33961781]; IMMP1L (IntAct/BioGRID) [PMID 31617661]; KLK5 (BioGRID) [PMID 33961781]; LAMB3 (IntAct/BioGRID) [PMID 26496610]; LRP1 (IntAct/BioGRID) [PMID 28514442, 33961781]; MAGEA8 (BioGRID) [PMID 33961781]; MAPK1 (BioGRID) [PMID 36736316]; MAPK3 (BioGRID) [PMID 36736316]; METAP2 (IntAct/BioGRID) [PMID 28514442, 33961781]; MFSD4A (BioGRID) [PMID 33961781]; MGARP (BioGRID) [PMID 33961781].
SLC25A25 interacts with MTCL2 (IntAct/BioGRID) [PMID 30021884]; NAAA (BioGRID) [PMID 33961781]; NXF1 (BioGRID) [PMID 22658674]; OMA1 (IntAct/BioGRID) [PMID 31617661]; PARL (IntAct/BioGRID) [PMID 31617661]; PDCD1 (BioGRID) [PMID 33961781]; PLEC (IntAct/BioGRID) [PMID 30021884]; PRKN (BioGRID) [PMID 35256949, 35509820]; SFXN1 (IntAct/BioGRID) [PMID 29568061, 34079125]; SLC15A1 (IntAct/BioGRID) [PMID 28514442, 33961781]; SLC18A2 (BioGRID) [PMID 33961781]; SLC1A1 (BioGRID) [PMID 33961781]; SLC25A12 (BioGRID) [PMID 32877691]; SLC25A23 (IntAct/BioGRID) [PMID 28514442, 33961781]; SLC25A51 (BioGRID) [PMID 32877691]; SORT1 (IntAct/BioGRID) [PMID 26496610]; STK38L (IntAct/BioGRID) [PMID 28514442, 33961781]; SYNCRIP (IntAct/BioGRID) [PMID 26496610]; TMEM150A (BioGRID) [PMID 33961781]; TRIM67 (BioGRID) [PMID 36215168]; VIPR1 (BioGRID) [PMID 33961781].